Grap2
Mus musculus, miEAA, miRTarBase mature

microRNAs (5):
- mmu-miR-1941-3p
- mmu-miR-3057-3p
- mmu-miR-339-5p
- mmu-miR-343
- mmu-miR-452-3p
